Organism: Homo sapiens
Source: miEAA, NPInter mature

microRNAs (106):
- hsa-miR-767-3p
- hsa-miR-150-3p
- hsa-miR-196b-3p
- hsa-miR-590-3p
- hsa-miR-497-3p
- hsa-miR-1301-3p
- hsa-miR-3150a-3p
- hsa-miR-330-3p
- hsa-miR-1205
- hsa-miR-21-3p
- hsa-miR-302d-3p
- hsa-miR-513a-3p
- hsa-miR-1231
- hsa-miR-346
- hsa-miR-3145-3p
- hsa-miR-526b-3p
- hsa-miR-3128
- hsa-miR-4259
- hsa-miR-376b-3p
- hsa-miR-2113
- hsa-miR-15a-3p
- hsa-miR-302c-3p
- hsa-miR-219a-1-3p
- hsa-miR-29a-3p
- hsa-miR-1262
- hsa-miR-1972
- hsa-miR-3180-3p
- hsa-miR-577
- hsa-miR-571
- hsa-miR-4286
- hsa-miR-195-3p
- hsa-miR-661
- hsa-miR-15b-3p
- hsa-miR-616-3p
- hsa-miR-505-3p
- hsa-miR-518c-3p
- hsa-miR-548c-3p
- hsa-miR-1271-5p
- hsa-miR-607
- hsa-miR-16-1-3p
- hsa-miR-96-3p
- hsa-miR-3192-5p
- hsa-miR-320e
- hsa-miR-3151-5p
- hsa-miR-1237-3p
- hsa-miR-373-3p
- hsa-miR-223-3p
- hsa-miR-617
- hsa-miR-625-3p
- hsa-miR-4279
- hsa-miR-544b
- hsa-miR-452-3p
- hsa-miR-182-3p
- hsa-miR-1912-3p
- hsa-miR-18a-3p
- hsa-miR-100-3p
- hsa-miR-517b-3p
- hsa-miR-648
- hsa-miR-29c-3p
- hsa-miR-1307-3p
- hsa-miR-665
- hsa-miR-1913
- hsa-miR-302a-3p
- hsa-miR-4293
- hsa-miR-2052
- hsa-miR-302b-3p
- hsa-miR-99a-3p
- hsa-miR-550a-5p
- hsa-miR-423-3p
- hsa-miR-548g-3p
- hsa-miR-185-3p
- hsa-miR-632
- hsa-miR-4288
- hsa-miR-499a-3p
- hsa-miR-196a-3p
- hsa-miR-409-3p
- hsa-miR-140-3p
- hsa-miR-138-2-3p
- hsa-miR-578
- hsa-miR-27a-3p
- hsa-miR-365a-3p
- hsa-miR-29b-2-5p
- hsa-miR-628-3p
- hsa-miR-485-3p
- hsa-miR-3116
- hsa-miR-183-3p
- hsa-miR-424-3p
- hsa-miR-193a-3p
- hsa-miR-541-3p
- hsa-miR-27b-3p
- hsa-miR-490-3p
- hsa-miR-3175
- hsa-miR-324-3p
- hsa-miR-155-3p
- hsa-miR-889-3p
- hsa-miR-543
- hsa-miR-494-3p
- hsa-miR-3182
- hsa-miR-619-3p
- hsa-miR-4278
- hsa-miR-487b-3p
- hsa-miR-3154
- hsa-miR-9-3p
- hsa-miR-32-3p
- hsa-miR-374b-3p
- hsa-miR-376a-3p

microRNA set: ACO1
